# hypodermis (part 2 of 4)

Organism: Caenorhabditis elegans
Source: Alliance of Genome Resources curated wild-type expression
Further genes annotated only to more specific terms: 529

Epidermal layer.

Genes expressed here, continued:
- skr-5 (Skp1-related protein): (Nematoda Life Stage, in situ reporter) PMID:21673654
- hsp-16.41: (Nematoda Life Stage, in situ reporter) PMID:1550963; (Nematoda Life Stage, in situ reporter) PMID:2121610
- mthf-1 (putative methylenetetrahydrofolate reductase (NADPH)): (Nematoda Life Stage, in situ reporter) PMID:15338614
- grd-12: (Nematoda Life Stage, in situ reporter) PMID:15338614
- erd-2.1: (Nematoda Life Stage, in situ reporter) PMID:15338614
- cpt-6: (Nematoda Life Stage, in situ reporter) PMID:18515547; (Nematoda Life Stage, in situ reporter) PMID:18522834
- plag-15: (all stages Ce, in situ reporter) PMID:34130592
- amph-1: (Nematoda Life Stage, in situ reporter) PMID:19915558
- rps-15A: (Nematoda Life Stage, in situ reporter) PMID:15338614
- ftn-2: (Nematoda Life Stage, in situ reporter) PMID:15327944
- zag-1: (Nematoda Life Stage, in situ reporter) PMID:15338614
- tag-297: (Nematoda Life Stage, in situ reporter) PMID:16480708
- F53F1.4: (L1 larva Ce, in situ reporter) PMID:31242447; (dauer larva Ce, in situ reporter) PMID:31242447; 3 more
- mtm-1: (Nematoda Life Stage, in situ reporter) PMID:19816564
- nstp-4: (Nematoda Life Stage, in situ reporter) PMID:15338614
- cul-3: (Nematoda Life Stage, in situ reporter) PMID:15338614
- ubq-1: (Nematoda Life Stage, in situ reporter) PMID:1315299
- cst-1 (Serine/threonine-protein kinase cst-1 37kDa subunit): (Nematoda Life Stage, in situ reporter) PMID:16751106
- R13H4.5: (Nematoda Life Stage, in situ reporter) PMID:11997343
- nipi-4: (Nematoda Life Stage, in situ reporter) PMID:22470487
- ced-11: (Nematoda Life Stage, in situ reporter) PMID:11997343
- set-16: (Nematoda Life Stage, in situ reporter) PMID:15338614; (Nematoda Life Stage, RNA in situ) PMID:29702639
- F11F1.1: (Nematoda Life Stage, in situ reporter) PMID:15338614
- F40F8.1: (Nematoda Life Stage, in situ reporter) PMID:15338614
- semo-1: (Nematoda Life Stage, in situ reporter) PMID:15338614; (adult Ce, in situ reporter) PMID:37437449
- gly-12: (Nematoda Life Stage, in situ reporter) PMID:9867843
- Y54G11A.7 (Tetratricopeptide repeat protein 38): (Nematoda Life Stage, in situ reporter) PMID:15338614
- ncr-1: (Nematoda Life Stage, in situ reporter) PMID:15509773
- sax-7: (Nematoda Life Stage, immunohistochemistry) PMID:11502758
- atf-7: (Nematoda Life Stage, in situ reporter) PMID:23586691
- ugt-63: (Nematoda Life Stage, in situ reporter) PMID:20929438
- clh-1: (Nematoda Life Stage, in situ reporter) PMID:10610763
- rpn-5: (Nematoda Life Stage, in situ reporter) PMID:15338614
- C16C10.4: (Nematoda Life Stage, in situ reporter) PMID:15338614
- rtfo-1 (RNA polymerase-associated protein RTF1 homolog): (Nematoda Life Stage, in situ reporter) PMID:21611156; (Nematoda Life Stage, in situ reporter) PMID:15338614
- cgt-3: (Nematoda Life Stage, in situ reporter) PMID:21325339
- swt-3: (larva Ce, in situ reporter) PMID:20226563; (adult Ce, in situ reporter) PMID:20226563; 2 more
- aha-1: (Nematoda Life Stage, in situ reporter) PMID:11427734
- eat-20: (Nematoda Life Stage, immunohistochemistry) PMID:10655217
- clh-6: (larva Ce, in situ reporter) PMID:37058288; (Nematoda Life Stage, in situ reporter) PMID:11078724; 2 more
- acs-22: (Nematoda Life Stage, in situ reporter) PMID:20111596
- mup-4: (Nematoda Life Stage, in situ reporter) PMID:11470827
- atz-1: (Nematoda Life Stage, in situ reporter) PMID:15338614
- sid-3 (Tyrosine-protein kinase sid-3): (Nematoda Life Stage, in situ reporter) PMID:22912399
- cubn-1: (Nematoda Life Stage, in situ reporter) PMID:15338614
- tsp-21 (Tetraspanin-21): (embryo Ce, in situ reporter) PMID:25978409; (larva Ce, in situ reporter) PMID:25978409; 1 more
- C33D9.6: (Nematoda Life Stage, in situ reporter) PMID:23530068
- wrt-6: (Nematoda Life Stage, in situ reporter) PMID:10523520
- ntfc-1: (Nematoda Life Stage, in situ reporter) PMID:15338614
- clp-1: (Nematoda Life Stage, in situ reporter) PMID:22479198
- hsp-16.48: (Nematoda Life Stage, in situ reporter) PMID:1550963
- tsn-1: (Nematoda Life Stage, in situ reporter) PMID:15338614
- fath-1: (Nematoda Life Stage, in situ reporter) PMID:15338614
- cpi-2 (Cystatin cpi-2): (Nematoda Life Stage, in situ reporter) PMID:16857685
- mlt-11: (Nematoda Life Stage, in situ reporter) PMID:16122351
- srp-2: (Nematoda Life Stage, in situ reporter) PMID:15338614
- sma-10: (Nematoda Life Stage, in situ reporter) PMID:23312285; (Nematoda Life Stage, in situ reporter) PMID:15338614; 1 more
- rgs-9: (Nematoda Life Stage, in situ reporter) PMID:15338614
- did-2: (Nematoda Life Stage, in situ reporter) PMID:16049479
- zipt-17: (Nematoda Life Stage, in situ reporter) PMID:15533247; (Nematoda Life Stage, in situ reporter) PMID:15338614
- oig-2: (Nematoda Life Stage, in situ reporter) PMID:21611156
- apy-1: (Nematoda Life Stage, in situ reporter) PMID:17244357
- nmad-1: (Nematoda Life Stage, in situ reporter) PMID:15338614; (Nematoda Life Stage, in situ reporter) PMID:23312285
- ttr-8: (Nematoda Life Stage, in situ reporter) PMID:15338614
- dnj-28: (Nematoda Life Stage, in situ reporter) PMID:15338614
- smoc-1: (larva Ce, in situ reporter) PMID:30518528
- col-99 (Cuticle collagen 99;Putative cuticle collagen 99): (larva Ce, in situ reporter) PMID:29550247
- alh-6: (Nematoda Life Stage, in situ reporter) PMID:15338614
- nlp-13: (Nematoda Life Stage, in situ reporter) PMID:11717458
- syf-1: (Nematoda Life Stage, in situ reporter) PMID:15338614
- rpn-10: (Nematoda Life Stage, in situ reporter) PMID:26828939
- F49C12.11: (larva Ce, in situ reporter) PMID:20226563
- pac-1: (Nematoda Life Stage, in situ reporter) PMID:11997343
- F09G2.2: (Nematoda Life Stage, in situ reporter) PMID:24098140
- lnp-1: (Nematoda Life Stage, in situ reporter) PMID:18279315
- paf-2: (Nematoda Life Stage, in situ reporter) PMID:15340150
- zyg-8: (Nematoda Life Stage, immunohistochemistry) PMID:22956537
- gtl-2: (Nematoda Life Stage, in situ reporter) PMID:21549603
- elo-1 (Long chain fatty acid elongase 1): (Nematoda Life Stage, in situ reporter) PMID:15338614
- mps-2: (embryo Ce, in situ reporter) PMID:33259792
- cnc-4: (Nematoda Life Stage, RNA in situ) PMID:18636113
- F10E7.5: (Nematoda Life Stage, in situ reporter) PMID:15338614
- orai-1 (Protein orai): (Nematoda Life Stage, in situ reporter) PMID:15338614; (Nematoda Life Stage, in situ reporter) PMID:17218360
- tsp-14: (Nematoda Life Stage, expression assay) PMID:31988138
- let-19: (Nematoda Life Stage, in situ reporter) PMID:15338614; (Nematoda Life Stage, in situ reporter) PMID:15073178
- srab-15: (Nematoda Life Stage, in situ reporter) PMID:15338614
- pak-1 (Serine/threonine-protein kinase pak-1): (Nematoda Life Stage, in situ reporter) PMID:23994474; (Nematoda Life Stage, immunohistochemistry) PMID:8824291; 2 more
- srz-74: (Nematoda Life Stage, in situ reporter) PMID:15338614
- far-7: (Nematoda Life Stage, in situ reporter) PMID:19828452
- srab-10 (G_PROTEIN_RECEP_F1_2 domain-containing protein): (Nematoda Life Stage, in situ reporter) PMID:29293491
- pinn-4: (Nematoda Life Stage, in situ reporter) PMID:11997343; (Nematoda Life Stage, in situ reporter) PMID:21611156
- tps-2: (Nematoda Life Stage, in situ reporter) PMID:33673074
- sre-7: (Nematoda Life Stage, in situ reporter) PMID:29293491; (Nematoda Life Stage, in situ reporter) PMID:15338614
- clp-2: (all stages Ce, in situ reporter) PMID:31204564
- tep-1: (Nematoda Life Stage, in situ reporter) PMID:15338614
- sup-21: (adult Ce, in situ reporter) PMID:27560950; (L4 larva Ce, in situ reporter) PMID:27560950
- rpl-7A: (Nematoda Life Stage, in situ reporter) PMID:15338614
- tax-6: (Nematoda Life Stage, immunohistochemistry) PMID:12221132; (Nematoda Life Stage, in situ reporter) PMID:15359118
- tbc-13 (TBC1 domain family member 13): (Nematoda Life Stage, in situ reporter) PMID:15338614
- mif-2 (MIF-like protein mif-2): (Nematoda Life Stage, in situ reporter) PMID:11707322
- mab-21: (Nematoda Life Stage, in situ reporter) PMID:15338614
- lips-7: (Nematoda Life Stage, in situ reporter) PMID:25456848
- pud-2.2: (Nematoda Life Stage, in situ reporter) PMID:23799143
- ins-33: (Nematoda Life Stage, in situ reporter) PMID:23539137
- nhr-85: (Nematoda Life Stage, in situ reporter) PMID:14738886
- T19B10.2: (Nematoda Life Stage, RNA in situ) PMID:18636113; (Nematoda Life Stage, in situ reporter) PMID:18636113
- ife-2: (Nematoda Life Stage, in situ reporter) PMID:17277769; (Nematoda Life Stage, in situ reporter) PMID:20530576
- ucp-4: (3-fold embryo Ce, in situ reporter) PMID:27646689; (fully-elongated embryo Ce, in situ reporter) PMID:27646689; 5 more
- srd-39: (Nematoda Life Stage, in situ reporter) PMID:15338614
- let-653: (Nematoda Life Stage, in situ reporter) PMID:27482894; (Nematoda Life Stage, in situ reporter) PMID:15338614
- asd-2: (Nematoda Life Stage, in situ reporter) PMID:18230701
- sra-13: (Nematoda Life Stage, in situ reporter) PMID:12736202; (Nematoda Life Stage, in situ reporter) PMID:15338614
- num-1: (Nematoda Life Stage, in situ reporter) PMID:18493060
- mab-5: (Nematoda Life Stage, in situ reporter) PMID:1363090
- elo-3: (Nematoda Life Stage, in situ reporter) PMID:15338614
- zhit-3: (Nematoda Life Stage, in situ reporter) PMID:22901814
- nhr-62: (Nematoda Life Stage, in situ reporter) PMID:23935515
- sem-5: (Nematoda Life Stage, in situ reporter) PMID:16495308
- rbm-28: (Nematoda Life Stage, in situ reporter) PMID:15338614
- set-21: (Nematoda Life Stage, RNA in situ) PMID:29702639
- Y70G10A.3: (Nematoda Life Stage, in situ reporter) PMID:11997343
- R166.2: (Nematoda Life Stage, in situ reporter) PMID:15338614
- lmd-3: (Nematoda Life Stage, in situ reporter) PMID:15338614
- dhc-1 (Dynein heavy chain, cytoplasmic): (Nematoda Life Stage, in situ reporter) PMID:15338614
- srj-24: (Nematoda Life Stage, in situ reporter) PMID:33378642
- rgl-1: (Nematoda Life Stage, in situ reporter) PMID:15338614
- ddo-1: (Nematoda Life Stage, in situ reporter) PMID:22393259
- ceh-74: (Nematoda Life Stage, in situ reporter) PMID:15338614
- acs-2: (Nematoda Life Stage, in situ reporter) PMID:15719061; (Nematoda Life Stage, in situ reporter) PMID:16157872
- rps-17: (Nematoda Life Stage, in situ reporter) PMID:15338614
- rips-1: (all stages Ce, in situ reporter) PMID:36209095
- cnnm-1: (Nematoda Life Stage, in situ reporter) PMID:27564576
- vha-8: (Nematoda Life Stage, immunohistochemistry) PMID:12853134; (Nematoda Life Stage, in situ reporter) PMID:16684534; 1 more
- vps-32.1: (Nematoda Life Stage, in situ reporter) PMID:15338614; (Nematoda Life Stage, immunohistochemistry) PMID:19432559
- sec-23: (Nematoda Life Stage, in situ reporter) PMID:14551256
- B0511.6: (Nematoda Life Stage, in situ reporter) PMID:15338614
- C50D2.7: (Nematoda Life Stage, in situ reporter) PMID:15338614
- eak-7: (Nematoda Life Stage, in situ reporter) PMID:20620993
- F46F2.3: (Nematoda Life Stage, RNA in situ) PMID:10611331
- srab-6: (Nematoda Life Stage, in situ reporter) PMID:29293491; (Nematoda Life Stage, in situ reporter) PMID:15338614
- peli-1: (Nematoda Life Stage, in situ reporter) PMID:15338614
- flh-2: (Nematoda Life Stage, in situ reporter) PMID:17244357
- rsks-1: (Nematoda Life Stage, in situ reporter) PMID:11997343
- egl-19: (Nematoda Life Stage, in situ reporter) PMID:15338614
- clc-6: (Nematoda Life Stage, in situ reporter) PMID:15693946
- dop-1: (adult Ce, in situ reporter) PMID:27261197
- nlp-24: (Nematoda Life Stage, in situ reporter) PMID:25898004
- old-1: (Nematoda Life Stage, RNA in situ) PMID:37725647; (Nematoda Life Stage, expression assay) PMID:37725647; 1 more
- ilys-3: (Nematoda Life Stage, in situ reporter) PMID:27525822
- zipt-7.1: (Nematoda Life Stage, in situ reporter) PMID:15533247
- mab-10 (NAB transcription cofactor mab-10): (Nematoda Life Stage, RNA in situ) PMID:21862562
- ref-1 (Regulator of fusion ref-1): (Nematoda Life Stage, in situ reporter) PMID:15338614
- ptr-23 (SSD domain-containing protein): (Nematoda Life Stage, in situ reporter) PMID:21253570
- sec-15: (Nematoda Life Stage, in situ reporter) PMID:26459596
- cam-1: (Nematoda Life Stage, in situ reporter) PMID:10476968
- bcc-1: (Nematoda Life Stage, in situ reporter) PMID:23733356
- dhs-31: (Nematoda Life Stage, in situ reporter) PMID:11997343
- sox-2: (Nematoda Life Stage, in situ reporter) PMID:23586691; (Nematoda Life Stage, in situ reporter) PMID:15338614
- pck-2: (larva Ce, in situ reporter) PMID:32841230; (Nematoda Life Stage, expression assay) PMID:32240955
- daf-18: (Nematoda Life Stage, in situ reporter) PMID:16153634; (Nematoda Life Stage, in situ reporter) PMID:34288923
- ola-1: (Nematoda Life Stage, in situ reporter) PMID:21611156; (Nematoda Life Stage, in situ reporter) PMID:15338614
- maea-1: (Nematoda Life Stage, in situ reporter) PMID:15338614
- grd-16: (Nematoda Life Stage, in situ reporter) PMID:15338614
- rab-14: (Nematoda Life Stage, in situ reporter) PMID:20921409
- hst-3.2: (Nematoda Life Stage, in situ reporter) PMID:23451335
- vps-13A: (Nematoda Life Stage, in situ reporter) PMID:11997343; (Nematoda Life Stage, in situ reporter) PMID:15338614
- pals-22: (Nematoda Life Stage, in situ reporter) PMID:36191002
- let-721: (Nematoda Life Stage, in situ reporter) PMID:19774399
- prel-1 (PRELI/MSF1 domain-containing protein): (Nematoda Life Stage, in situ reporter) PMID:15338614
- timp-1: (Nematoda Life Stage, in situ reporter) PMID:30992386
- aman-2: (Nematoda Life Stage, in situ reporter) PMID:16864579; (Nematoda Life Stage, in situ reporter) PMID:15338614
- magi-1: (Nematoda Life Stage, immunohistochemistry) PMID:21034729; (Nematoda Life Stage, immunohistochemistry) PMID:19242552
- ina-1: (L4 larva Ce, in situ reporter) PMID:31461926; (L1 larva Ce, in situ reporter) PMID:31461926
- grl-5: (Nematoda Life Stage, in situ reporter) PMID:31615656; (Nematoda Life Stage, in situ reporter) PMID:17076889
- tbx-9: (Nematoda Life Stage, in situ reporter) PMID:15066124; (Nematoda Life Stage, in situ reporter) PMID:15102704
- dpy-14: (Nematoda Life Stage, in situ reporter) PMID:15338614
- C27F2.7: (Nematoda Life Stage, in situ reporter) PMID:24058822
- rgr-1: (Nematoda Life Stage, in situ reporter) PMID:15338614
- mir-87: (all stages Ce, in situ reporter) PMID:20226079
- acs-19: (Nematoda Life Stage, in situ reporter) PMID:11997343; (Nematoda Life Stage, in situ reporter) PMID:26430702; 1 more
- E02D9.1: (Nematoda Life Stage, in situ reporter) PMID:15338614
- nol-6: (Nematoda Life Stage, in situ reporter) PMID:15338614
- snb-1: (Nematoda Life Stage, in situ reporter) PMID:15338614
- pgm-1: (Nematoda Life Stage, in situ reporter) PMID:15338614
- nnt-1: (Nematoda Life Stage, in situ reporter) PMID:15338614
- gyg-1: (Nematoda Life Stage, in situ reporter) PMID:21611156
- acs-20: (Nematoda Life Stage, in situ reporter) PMID:15338614
- nsy-1: (Nematoda Life Stage, in situ reporter) PMID:15338614; (Nematoda Life Stage, in situ reporter) PMID:11336672
- dbt-1: (Nematoda Life Stage, in situ reporter) PMID:26683372
- nlp-29: (Nematoda Life Stage, in situ reporter) PMID:29301098; (Nematoda Life Stage, in situ reporter) PMID:11717458
- ceh-14: (Nematoda Life Stage, in situ reporter) PMID:23608457
- wee-1.3: (Nematoda Life Stage, in situ reporter) PMID:12397109
- sup-5: (L4 larva Ce, in situ reporter) PMID:27560950; (adult Ce, in situ reporter) PMID:27560950
- pqn-21: (Nematoda Life Stage, in situ reporter) PMID:23586691
- hbl-1: (L1 larva Ce, in situ reporter) PMID:27815363; (L2 larva Ce, in situ reporter) PMID:27815363; 1 more
- mlt-3: (adult Ce, expression assay) PMID:27799278; (fully-elongated embryo Ce, expression assay) PMID:27799278; 1 more
- nifk-1: (Nematoda Life Stage, in situ reporter) PMID:15338614
- csnk-1: (Nematoda Life Stage, in situ reporter) PMID:37099597
- prx-11: (Nematoda Life Stage, in situ reporter) PMID:15338614
- ins-36: (Nematoda Life Stage, in situ reporter) PMID:23539137
- ddr-2: (Nematoda Life Stage, in situ reporter) PMID:23147028
- ant-1.1: (Nematoda Life Stage, in situ reporter) PMID:19414600; (Nematoda Life Stage, in situ reporter) PMID:18498090
- nfm-1: (Nematoda Life Stage, in situ reporter) PMID:31358532
- tba-1 (Tubulin alpha chain): (Nematoda Life Stage, immunohistochemistry) PMID:7742369
- dhs-28: (Nematoda Life Stage, in situ reporter) PMID:19496754
- pbrm-1: (Nematoda Life Stage, in situ reporter) PMID:15338614
- bli-3: (Nematoda Life Stage, immunohistochemistry) PMID:11514595; (Nematoda Life Stage, in situ reporter) PMID:26430702
- gpd-2: (Nematoda Life Stage, in situ reporter) PMID:15338614
- cash-1: (Nematoda Life Stage, in situ reporter) PMID:15338614
- nekl-3: (larva Ce, expression assay) PMID:27799278; (adult Ce, expression assay) PMID:27799278; 8 more
- ceh-79: (Nematoda Life Stage, in situ reporter) PMID:17244357
- qdpr-1 (Dihydropteridine reductase): (Nematoda Life Stage, in situ reporter) PMID:25808955
- phb-2: (Nematoda Life Stage, in situ reporter) PMID:19812672
- rplp-2.2: (Nematoda Life Stage, in situ reporter) PMID:15338614
- nlp-30: (Nematoda Life Stage, in situ reporter) PMID:11717458; (Nematoda Life Stage, in situ reporter) PMID:18636113
- phy-2: (Nematoda Life Stage, in situ reporter) PMID:15781453; (Nematoda Life Stage, in situ reporter) PMID:12036960; 1 more
- K01A2.5: (Nematoda Life Stage, in situ reporter) PMID:16873502
- let-754: (Nematoda Life Stage, in situ reporter) PMID:15338614
- phdh-1: (Nematoda Life Stage, in situ reporter) PMID:15338614
- let-7: (Nematoda Life Stage, in situ reporter) PMID:23201578; (Nematoda Life Stage, in situ reporter) PMID:26430702
- act-2: (Nematoda Life Stage, in situ reporter) PMID:16407404
- pat-12: (Nematoda Life Stage, in situ reporter) PMID:15338614; (Nematoda Life Stage, in situ reporter) PMID:21130760
- bli-4: (Nematoda Life Stage, in situ reporter) PMID:7774813
- dgk-4 (Diacylglycerol kinase): (Nematoda Life Stage, in situ reporter) PMID:15338614
- srab-13: (Nematoda Life Stage, in situ reporter) PMID:15338614
- mig-15 (Serine/threonine-protein kinase mig-15): (Nematoda Life Stage, in situ reporter) PMID:18840424; (Nematoda Life Stage, in situ reporter) PMID:11967148
- obr-3: (Nematoda Life Stage, in situ reporter) PMID:11473578
- acdh-10: (Nematoda Life Stage, in situ reporter) PMID:18522834; (Nematoda Life Stage, in situ reporter) PMID:18515547
- cysl-2: (Nematoda Life Stage, in situ reporter) PMID:32269224
- ptr-6: (Nematoda Life Stage, in situ reporter) PMID:26857627
- sphk-1: (Nematoda Life Stage, in situ reporter) PMID:22588719; (Nematoda Life Stage, in situ reporter) PMID:23223309
- cysl-1: (Nematoda Life Stage, in situ reporter) PMID:22405203; (Nematoda Life Stage, in situ reporter) PMID:32269224
- mlp-1: (Nematoda Life Stage, in situ reporter) PMID:21611156; (Nematoda Life Stage, in situ reporter) PMID:15338614
- sulp-1: (Nematoda Life Stage, in situ reporter) PMID:15814591
- nanp-1: (Nematoda Life Stage, in situ reporter) PMID:15780142; (Nematoda Life Stage, in situ reporter) PMID:17612406
- rnr-1: (Nematoda Life Stage, in situ reporter) PMID:15338614
- nduf-9: (Nematoda Life Stage, in situ reporter) PMID:15338614
- gid-1: (Nematoda Life Stage, in situ reporter) PMID:15338614
- set-17: (Nematoda Life Stage, in situ reporter) PMID:11997343; (Nematoda Life Stage, RNA in situ) PMID:29702639
- mes-4: (Nematoda Life Stage, RNA in situ) PMID:29702639
- smk-1: (Nematoda Life Stage, immunohistochemistry) PMID:16530049; (Nematoda Life Stage, in situ reporter) PMID:16530049
- ztf-26: (Nematoda Life Stage, in situ reporter) PMID:23586691
- tmem-135 (Transmembrane protein 135 homolog): (Nematoda Life Stage, in situ reporter) PMID:15338614
- gly-3: (Nematoda Life Stage, in situ reporter) PMID:15338614
- B0034.1: (Nematoda Life Stage, in situ reporter) PMID:11997343
- sup-34: (L4 larva Ce, in situ reporter) PMID:27560950; (adult Ce, in situ reporter) PMID:27560950
- let-526: (Nematoda Life Stage, in situ reporter) PMID:22119053
- pud-2.1: (Nematoda Life Stage, in situ reporter) PMID:23799143
- plr-1: (Nematoda Life Stage, in situ reporter) PMID:25448694
- daf-42: (dauer larva Ce, in situ reporter) PMID:37216205; (L2d-dauer ecdysis Ce, in situ reporter) PMID:37216205
- dlg-1: (1.5-fold embryo Ce, in situ reporter) PMID:28539408; (comma embryo Ce, in situ reporter) PMID:28539408; 10 more
- vps-2: (Nematoda Life Stage, in situ reporter) PMID:15338614
- wrt-9: (Nematoda Life Stage, in situ reporter) PMID:17076889
- tdo-2: (Nematoda Life Stage, in situ reporter) PMID:15338614
- dyf-5: (Nematoda Life Stage, in situ reporter) PMID:15338614
- nfyb-1: (all stages Ce, expression assay) PMID:32694663
- iff-2: (Nematoda Life Stage, in situ reporter) PMID:11997343
- paqr-3: (Nematoda Life Stage, in situ reporter) PMID:21712952
- set-20 (SET domain-containing protein): (Nematoda Life Stage, RNA in situ) PMID:29702639
- trxr-1: (Nematoda Life Stage, in situ reporter) PMID:21199936
- lrp-2: (Nematoda Life Stage, in situ reporter) PMID:15338614
- mab-3: (Nematoda Life Stage, in situ reporter) PMID:11003845
- ubq-2: (Nematoda Life Stage, in situ reporter) PMID:7556908
- rep-1: (Nematoda Life Stage, in situ reporter) PMID:19090809
- fasn-1: (Nematoda Life Stage, expression assay) PMID:32735213
- nhr-22: (Nematoda Life Stage, in situ reporter) PMID:15338614; (Nematoda Life Stage, in situ reporter) PMID:10545240
- pad-2 (GDP-fucose protein O-fucosyltransferase 2): (Nematoda Life Stage, in situ reporter) PMID:15233996
- rhr-1: (Nematoda Life Stage, in situ reporter) PMID:15338614
- ced-10 (Ras-related protein ced-10): (Nematoda Life Stage, in situ reporter) PMID:11714673
- idha-1: (Nematoda Life Stage, in situ reporter) PMID:15338614
- akt-1: (all stages Ce, in situ reporter) PMID:31907982; (Nematoda Life Stage, in situ reporter) PMID:9716402
- twk-1: (Nematoda Life Stage, in situ reporter) PMID:21611156; (Nematoda Life Stage, in situ reporter) PMID:11301195
- EEED8.2: (Nematoda Life Stage, in situ reporter) PMID:18522834
- lin-53: (Nematoda Life Stage, in situ reporter) PMID:9875852
- gcst-1: (Nematoda Life Stage, in situ reporter) PMID:15338614
- die-1: (Nematoda Life Stage, in situ reporter) PMID:15306811; (Nematoda Life Stage, in situ reporter) PMID:24361693; 1 more
- lin-39: (Nematoda Life Stage, in situ reporter) PMID:17244357; (Nematoda Life Stage, in situ reporter) PMID:18981268
- hsp-16.1: (Nematoda Life Stage, in situ reporter) PMID:1550963
- vps-35: (Nematoda Life Stage, in situ reporter) PMID:16571624
- zyx-1: (Nematoda Life Stage, expression assay) PMID:36384139
- alh-4: (Nematoda Life Stage, expression assay) PMID:34237064
- abts-3: (Nematoda Life Stage, in situ reporter) PMID:15814591
- cebp-1: (Nematoda Life Stage, in situ reporter) PMID:27927209
- cerk-1: (Nematoda Life Stage, in situ reporter) PMID:15338614
- lonp-1: (Nematoda Life Stage, in situ reporter) PMID:15338614
- glb-1 (Globin-like protein): (Nematoda Life Stage, in situ reporter) PMID:7581455
- gsnl-1 (Gelsolin-like protein 1): (Nematoda Life Stage, in situ reporter) PMID:16049479; (Nematoda Life Stage, in situ reporter) PMID:21611156
- snf-3: (Nematoda Life Stage, in situ reporter) PMID:24212673; (Nematoda Life Stage, in situ reporter) PMID:15338614
- cnb-1: (Nematoda Life Stage, in situ reporter) PMID:15359118
- set-23: (Nematoda Life Stage, RNA in situ) PMID:29702639
- ima-3: (Nematoda Life Stage, in situ reporter) PMID:31417366
- nhx-1: (Nematoda Life Stage, in situ reporter) PMID:12021279
- bet-1: (Nematoda Life Stage, in situ reporter) PMID:15338614
- daf-12: (Nematoda Life Stage, in situ reporter) PMID:10859169
- sli-1: (Nematoda Life Stage, in situ reporter) PMID:23271977
- F01D4.5 (PHD-type domain-containing protein): (Nematoda Life Stage, in situ reporter) PMID:31043480
- rnst-2: (Nematoda Life Stage, in situ reporter) PMID:30102152
- syx-5: (Nematoda Life Stage, in situ reporter) PMID:26459596
- F59B10.3: (Nematoda Life Stage, RNA in situ) PMID:7581456
- ceh-38: (Nematoda Life Stage, in situ reporter) PMID:9661672
- kin-19: (Nematoda Life Stage, in situ reporter) PMID:15338614
- let-4: (Nematoda Life Stage, in situ reporter) PMID:22278925
- ten-1: (Nematoda Life Stage, in situ reporter) PMID:20497576; (Nematoda Life Stage, in situ reporter) PMID:15936327
- F57C9.4: (Nematoda Life Stage, in situ reporter) PMID:11997343
- sma-6: (Nematoda Life Stage, in situ reporter) PMID:23019581
- cua-1 (P-type Cu(+) transporter): (Nematoda Life Stage, in situ reporter) PMID:27881675; (Nematoda Life Stage, in situ reporter) PMID:9862443
- fkh-7: (Nematoda Life Stage, in situ reporter) PMID:23586691
- mig-10: (Nematoda Life Stage, in situ reporter) PMID:15338614
- hsp-43: (Nematoda Life Stage, immunohistochemistry) PMID:11001875; (Nematoda Life Stage, in situ reporter) PMID:33238119
- mir-239.2: (Nematoda Life Stage, in situ reporter) PMID:38011256
- ptr-19: (Nematoda Life Stage, in situ reporter) PMID:15338614
- drl-1: (Nematoda Life Stage, in situ reporter) PMID:24655420; (Nematoda Life Stage, in situ reporter) PMID:34849856
- frm-4: (Nematoda Life Stage, in situ reporter) PMID:15338614
- mai-2: (all stages Ce, in situ reporter) PMID:28829773; (Nematoda Life Stage, in situ reporter) PMID:15338614
- hpd-1: (Nematoda Life Stage, in situ reporter) PMID:15338614; (Nematoda Life Stage, in situ reporter) PMID:18227072
- isy-1: (Nematoda Life Stage, in situ reporter) PMID:29664006
- repo-1: (Nematoda Life Stage, in situ reporter) PMID:15338614
- col-183 (Nematode cuticle collagen N-terminal domain-containing protein): (post dauer L4 stage Ce, in situ reporter) PMID:31242447; (L2d larva Ce, in situ reporter) PMID:31242447; 1 more
- lpin-1: (Nematoda Life Stage, in situ reporter) PMID:19494126
- sftb-2: (Nematoda Life Stage, in situ reporter) PMID:15338614
- eif-3.L: (Nematoda Life Stage, in situ reporter) PMID:15338614
- gstk-1: (Nematoda Life Stage, in situ reporter) PMID:19663909
- cyk-4: (Nematoda Life Stage, in situ reporter) PMID:15338614
- let-23: (Nematoda Life Stage, in situ reporter) PMID:21673654

Identifier: WBbt:0005733
Parent terms: is a Tissue; part of epithelial system
Child terms with annotated genes: anterior hypodermis (102); rectal epithelium (213); hook hypodermis (3); tail hypodermis (114); hypodermal cell (798)
